# positive regulation of inositol trisphosphate biosynthetic process

Organism: Sus scrofa
Source: Gene Ontology annotations
Aspect: biological process
Evidence codes: IEA electronic annotation

Any process that activates or increases the frequency, rate or extent of the chemical reactions and pathways resulting in the formation of inositol trisphosphate.

Genes annotated directly (2):
- GPER1 (G protein-coupled estrogen receptor 1): involved in, IEA
- LHCGR (luteinizing hormone/choriogonadotropin receptor): involved in, IEA

Identifier: GO:0032962
Synonyms: positive regulation of inositol trisphosphate anabolism; positive regulation of inositol trisphosphate biosynthesis; positive regulation of inositol trisphosphate formation; positive regulation of inositol trisphosphate synthesis; positive regulation of IP3 biosynthesis; positive regulation of IP3 biosynthetic process
Parent terms: is a regulation of inositol trisphosphate biosynthetic process; is a positive regulation of inositol phosphate biosynthetic process
Regulates: positively regulates inositol trisphosphate biosynthetic process
